Organism: Mus musculus
Source: MSigDB 2026.2.Mm, GO biological process

Members (270):
Nt5c1a, Eno4, Khk, Neu2, Ogt, Gnpda2, Ovgp1, Slc9a1, Idua, Eno2, Pgk1, Naga, Pfkm, Cela1, Hyal5, Fbxo44, Ncor1, Neu3, Hyal4, Btk, Nagk, Gapdh, Neu4, Myc, Fabp1,
Nt5c3, Man2b1, Mttp, Mir1a-1, Gns, Aldoa, Renbp, Neu1, Trex1, Ngly1, Lct, Ucp2, Pde4a, Tigar, Chil5, Fgf2, Lyg2, Urah, Pde4b, Esrrb, Ids, Dpys, Hk2, Fuca2, Nt5e,
Npl, P2rx7, Pnp2, Nupr1, Pglyrp2, Pde4c, Adal, Enpp4, Foxk2, Samhd1, Hgsnat, Gmpr2, Mlst8, Entpd5, Hk3, Entpd7, Pde5a, Nt5m, Chil4, Hyal2, Eif6, Chil3, Mmp12, Ins1, Rasl2-9,
Aldoc, Pde8a, Git1, Ier3, Hmmr, Hk1, Pde7a, Arnt, Ins2, Fbp1, Itpa, Fbxo2, Adpgk, Hdac4, Gba1, Pfkl, Flcn, Arsb, Stab2, Hpse, Tgfb1, Pklr, Ifng, Fbxo27, Pgk2,
Tkfc, Prkaa2, Hexa, Nccrp1, Upp1, Hkdc1, Edem2, Cemip, Pfkfb1, Dctpp1, Pkm, Pgam1, Xpo4, Gusb, Gla, Pde1a, Pde9a, Tpi1, Ctsl, Prkaca, Mlxipl, Chi3l1, Ada, Hif1a, Uchl1,
Man2b2, Upb1, Spam1, Dera, Trim63, Gpr87, Adamts12, Mpi, Htr2a, Pglyrp4, Entpd1, Manba, Igf1, Hspa12a, Cd44, Tymp, Sgsh, Il3, Pde8b, Ran, Galns, Cemip2, Sirt6, Nudt9, Mfsd8,
Gpd1, Dut, Ppargc1a, Hprt1, Uox, Edem3, Gpc1, Pnliprp2, App, Gba2, Pglyrp1, Pglyrp3, Stt3b, Chia1, Pfkp, Gpd1l, Gnat1, Cst3, Nudt1, Cda, Bcl2l13, Prkag3, Cbfa2t3, Gda, Slc4a4,
Nt5c2, Aoah, Urad, Adamts20, Hyal1, Sulf1, Hyal3, Bpgm, Slc2a6, Aldoart2, Pde7b, Lipa, Ppp2ca, Chit1, Pde4d, Lyg1, Arsa, Mir1a-2, Galc, Aldh1a1, Naglu, Lyve1, Gapdhrt2, Col6a1, Pgam2,
Dnph1, Ampd3, Rptor, Hint1, Gapdhrt, Mtch2, Aldh1a7, Jmjd8, Galk1, Adamts4, Sulf2, Aldob, Arl2, Psen1, Enpp1, Pfkfb3, Eno3, Gapdhs, Chil6, Gale, Xdh, Ppara, Ddit4, Insr, Nudt18,
Prkag2, Amdhd2, Nudt16, Slc4a1, Psap, Entpd4, Ep300, Gm2a, Yap1, Prkag1, Gck, Pde10a, Gpi1, Gnpda1, Src, Nudt15, Stat3, Fuca1, Entpd6, Mtor, Foxk1, Prkcd, Pfkfb4, Nt5c1b, Glb1,
Actn3, Dpyd, Galt, Gm45837, Nt5c, Pnp, Prkaa1, Upp2, Myog, Hexb, Prxl2c, Ctbs, Man1a, Fbxo6, Eno1, Fkrp, Fbxo17, Pfkfb2, Zbtb20, Zbtb7a

Gene set: GOBP_CARBOHYDRATE_DERIVATIVE_CATABOLIC_PROCESS
carbohydrate derivative catabolic process
Exact source: GO:1901136
